# InsulinR -> CTNNB/FOXA/FOXO Signaling

Organism: Homo sapiens
Source: Enrichr library Elsevier Pathway Collection
Set type: genes taking part in a curated pathway
Resource: http://www.transgene.ru/disease-pathways/

Genes (12):
AKT1 CTNNB1 FOXA2 FOXO1 FOXO3 FOXO6 GSK3B INS INSR IRS1 IRS2 PDPK1
